Transcription factor: PBX2 (PBX homeobox 2)
Species: Homo sapiens
Database: ChEA3 tissue library, upper GI
Content: genes co-expressed with the factor in samples of this tissue

Co-expressed genes (300):
RUSF1, RP4-669L17.8, RP11-488L18.4, RPL23AP42, EXOC7, RP11-274B21.4, SEPTIN2, CEL, RP11-468E2.1, GANAB, YAP1, NUMA1, HNRNPU, ERAP1, LENG8, RP11-274B21.2, C1QTNF3-AMACR, MPRIP, WASH5P, ZNF410, UGT2A3, LGR5, APH1A, ADGRA2, ARHGEF25,
WDR6, RP11-822E23.6, MAZ, PHB1P9, RAB1B, RHOBTB2, PRRC2A, FBXL19, EEF2, GLS, ZBTB45P2, POFUT1, MGAM2, ACTG1P3, RPS2P5, OS9, ACIN1, CTC-471F3.5, UGT2B17, APP, SRCAP, MTTP, KDM4A, API5, ISY1-RAB43,
HCG4P7, ANKRD18EP, STAT6, GTF2IP4, CPLX3, AC011290.5, SLC25A5P1, CTD-2545G14.7, EIF4B, SMURF1, FAM86HP, DLG4, WDR77, HYOU1, NOTUM, MAN2A2, SREBF2, SELENON, TMEM123, CRAT, ATXN2L, NPNT, NDUFAF4P3, SRRM2, MTOR,
AC234582.2, HDLBP, LYZ, GTF2IP14, E2F4, EEF1G, RPS9P1, PDXDC1, DLST, RAB27B, RP11-384K6.6, CICP16, OPLAH, RPLP0, LLNLF-176F2.1, PPP3R1, POSTN, FKBP4, ZC3H7B, MYL9, MAPKBP1, PFDN6, GTF2I, HNRNPCP7, CHRM1,
PLCG1, HNRNPA1P35, FOXC2, INTS3, CHD4, NEURL4, AP1G2, GPS2P1, CTD-2331H12.5, CCDC71, HCG4P3, ARHGEF11, SH3BP1, NFE2L1, SIGLEC5, FAM91A1, ZSWIM8, SSRP1, U2AF2, USP5, SULF2, VIPR1, DHCR24, AC068279.3, RCC2,
ZFY, AL589743.1, KCTD11, TBC1D3B, PCBP2, TET3, DDC, ATRN, C6orf47, MLEC, ERGIC1, STAB2, DDX17, NDUFV2P1, PATL1, HCAR2, HCG4B, EPN3, NME1-NME2, BDKRB2, NAV2, IGLV5-52, HABP2, DNM1P51, DUSP8P1,
GALNT2, SOX9, MYLK2, CICP14, SUV39H1, TPP1, PAX9, ZNF316, CHTF8, POLDIP2, TBC1D14, LSR, KCNJ4, GAPDHS, SOAT2, RP11-435F17.3, FURIN, GLUD1, EHBP1, MAFA, CTC-435M10.3, FAM186B, MTSS2, RNASE7, HDAC1,
SEC16A, SEPHS2, KRT3, STARD7, GATM, SZRD1, MTND4P20, BAHD1, ARK2N, PPP1R9B, GUCY2C, PDCD6IP, TINCR, CTNNB1, MT-CO1, ACTG1P10, RIOX1, SND1, MYO15B, EIF2S3, MTHFD1P1, BMS1, CDK3, TVP23C-CDRT4, SLCO4A1,
RNF166, TRIOBP, GPR78, DYNC1H1, RP11-419C5.2, SPTLC1, CSAG3, RP4-730K3.3, CCM2L, CAPN5, ELMO2, PRDX1P1, CS, GOLM2, COPG1, CYP27B1, MID1IP1, SPINK7, HSFX1, ZNF512, VPS52, HCAR3, UPK1A, KIF12, ANXA4,
KRT8P46, RP11-206L10.2, MYH6, RBL2, MOB1A, AC093724.2, CPSF1P1, TRIM17, UNC5CL, IRF6, C1RL, PABPC4, INPP5A, SPDYE2, LY6K, POM121, TDRKH, PI4KA, CTB-75G16.1, YTHDF3, IFNWP19, ZRANB1, TMEM184A, ZDHHC20, CLPTM1,
AKT1, MLNR, SPDYE5, RP11-496I2.5, COL4A2, HMX3, ZNF205, CYP19A1, EPHB4, ZNF41, CLPB, ST6GALNAC6, RPTOR, ARPP19, ARHGDIA, DDX5, BCR, GABRP, AGRN, RP11-27I1.4, CNTNAP3P5, AF011889.5, PDPK2P, CYP4F29P, RP4-631H13.6,
CDC42EP3, NBEAP3, RP11-504G3.4, CYP4F23P, TEX261, CLDN2, CKS1BP3, HNRNPA1P49, HNRNPH1, IRX1, ZBTB45P1, P4HB, SEPTIN9, FAM91A3P, IGBP1P1, TAOK2, BEND3P3, TAS2R6P, NT5C1B, STX6, KRT18P7, STEAP3, HMCN2, FLOT2, ADCY6
